# DG(24:0/0:0/20:3n9)

Organism: Homo sapiens
Source: Harmonizome dataset HMDB Metabolites of Enzymes
Set type: metabolite
Association: protein-metabolite associations by manual literature curation
Measurement: association by literature curation

Genes (108):
AGK AKAP13 ARAF ARHGAP29 ARHGAP45 ARHGEF2 ARHGEF28 AWAT1 AWAT2 BRAF CDC42BPA CDC42BPB CDC42BPG CDIPT CDS1 CDS2 CEL CHPT1 CIT DAGLA DAGLB DEF8 DGAT1 DGAT2 DGAT2L6
DGKA DGKB DGKD DGKE DGKG DGKH DGKI DGKK DGKQ GAL3ST1 GMIP KSR1 KSR2 LIPC LIPE LIPF LIPG LPL MOGAT1 MOGAT2 MOGAT3 MYO9B PCYT1A PGS1 PITPNM1
PLCB1 PLCB2 PLCB3 PLCB4 PLCD1 PLCD3 PLCD4 PLCE1 PLCG1 PLCG2 PLCH1 PLCH2 PLCZ1 PLEKHM1 PLEKHM3 PLPP1 PLPP2 PLPP3 PNLIP PNLIPRP1 PNLIPRP2 PNLIPRP3 PNPLA2 PNPLA3 PNPLA4
PRKCA PRKCB PRKCD PRKCE PRKCG PRKCH PRKCI PRKCQ PRKCZ PRKD1 PRKD2 PRKD3 RAF1 RAPGEF2 RASGRP1 RASGRP2 RASGRP4 RASSF1 ROCK1 ROCK2 SGMS1 SGMS2 SLC27A1 STAC3 TNS2
TRPC3 TRPC6 TRPC7 UNC13A UNC13B UNC13C VAV2 VAV3

Link: http://www.hmdb.ca/metabolites/HMDB56117
